distal arthrogryposis
Rattus norvegicus, Alliance of Genome Resources disease annotations

A muscle tissue disease characterized by congenital joint contractures of hand and feet.

Identifier: DOID:0050646
Synonyms: distal arthrogryposis multiplex congenita
Parent terms: is a arthrogryposis multiplex congenita; is a muscle tissue disease
Child terms with annotated genes: distal arthrogryposis type 5D (1); congenital contractural arachnodactyly (1); distal arthrogryposis type 1 (10); distal arthrogryposis type 7 (1); Freeman-Sheldon syndrome (7); distal arthrogryposis type 3 (1); distal arthrogryposis type 5 (2); Schaaf-Yang syndrome (2); X-linked spinal muscular atrophy 2 (1); Distal Arthrogryposis Type 2 (10)
Evidence codes: IEA electronic annotation

Associated genes (15):
- Adamts15 (ADAM metallopeptidase with thrombospondin type 1 motif, 15): implicated via orthology, IEA based on ADAMTS15 (Hsa)
- Ecel1 (endothelin converting enzyme-like 1): implicated via orthology, IEA based on Ecel1 (Mmu)
- Fbn2 (fibrillin 2): implicated via orthology, IEA based on Fbn2 (Mmu)
- Met (MET proto-oncogene, receptor tyrosine kinase): implicated via orthology, IEA based on MET (Hsa)
- Mybpc1 (myosin binding protein C1): implicated via orthology, IEA based on mybpc1 (Dre)
- Myh13 (myosin heavy chain 13): implicated via orthology, IEA based on Mhc (Dme)
- Myh15 (myosin, heavy chain 15): implicated via orthology, IEA based on Mhc (Dme)
- Myh3 (myosin heavy chain 3): implicated via orthology, IEA based on Mhc (Dme)
- Myh4 (myosin heavy chain 4): implicated via orthology, IEA based on Mhc (Dme)
- Myh6 (myosin heavy chain 6): implicated via orthology, IEA based on Mhc (Dme), smyhc1 (Dre)
- Myh7 (myosin heavy chain 7): implicated via orthology, IEA based on Mhc (Dme), smyhc1 (Dre)
- Myh7b (myosin heavy chain 7B): implicated via orthology, IEA based on Mhc (Dme)
- Piezo2 (piezo-type mechanosensitive ion channel component 2): implicated via orthology, IEA based on PIEZO2 (Hsa)
- Tnni2 (troponin I2, fast skeletal type): implicated via orthology, IEA based on Tnni2 (Mmu)
- Tpm2 (tropomyosin 2): implicated via orthology, IEA based on TPM2 (Hsa)

Further genes annotated to more specific terms (7):
- Myl11 (myosin light chain 11)
- Cyfip1 (cytoplasmic FMR1 interacting protein 1)
- Tnnt3 (troponin T3, fast skeletal type)
- Myh8 (myosin heavy chain 8)
- Uba1 (ubiquitin-like modifier activating enzyme 1)
- Magel2 (MAGE family member L2)
- Piezo1 (piezo-type mechanosensitive ion channel component 1)
